# detached sperm flagellum

Organism: Mus musculus
Source: Mouse Genome Informatics, Mammalian Phenotype annotations of single-gene genotypes

fragmentation of the whiplike posterior filiform portion of the spermatozoon that provides sperm motility from the sperm head

Genes whose perturbation gives this phenotype (20):
- Arl2bp (ADP-ribosylation factor-like 2 binding protein): Arl2bp<em1Visu>/Arl2bp<em1Visu> PMID:31425546
- Best1 (bestrophin 1): Best1<tm1Web>/Best1<tm1Web> PMID:25941382
- Ccdc159 (coiled-coil domain containing 159): Ccdc159<em1Yingz>/Ccdc159<em1Yingz> PMID:38236177
- Ccdc188 (coiled-coil domain containing 188): Ccdc188<em1Osb>/Ccdc188<em1Osb> PMID:39292630
- Cfap65 (cilia and flagella associated protein 65): Cfap65<em1Yqt>/Cfap65<em1Yqt> PMID:34231842
- Egr4 (early growth response 4): Egr4<tm1Jmi>/Egr4<tm1Jmi> PMID:10529423
- Esr1 (estrogen receptor 1 (alpha)): Esr1<tm1Ksk>/Esr1<tm1Ksk> PMID:8895349
- Golga3 (golgin A3): Golga3<repro27>/Golga3<repro27> PMID:23495255
- Hook1 (hook microtubule tethering protein 1): Hook1<azh>/Hook1<azh> PMID:12075009
- Nme5 (NME/NM23 family member 5): Nme5<tm1Lex>/Nme5<tm1Lex> PMID:21746835
- Oaz3 (ornithine decarboxylase antizyme 3): Oaz3<tm1Htan>/Oaz3<tm1Htan> PMID:19893612
- Odf1 (outer dense fiber of sperm tails 1): Odf1<tm1Shf>/Odf1<tm1Shf> PMID:22037768
- Prss21 (serine protease 21): Prss21<tm1Anta>/Prss21<tm1Anta> PMID:19571264
- Rimbp3 (RIMS binding protein 3): Rimbp3<tm1Gxu>/Rimbp3<tm1Gxu> PMID:19091768
- Spata6 (spermatogenesis associated 6): Spata6<tm1a(KOMP)Wtsi>/Spata6<tm1a(KOMP)Wtsi> PMID:25605924
- Spatc1l (spermatogenesis and centriole associated 1 like): Spatc1l<em1Choc>/Spatc1l<em1Choc> PMID:30026308
- Ttc21a (tetratricopeptide repeat domain 21A): Ttc21a<em1Fzh>/Ttc21a<em1Fzh> PMID:30929735
- Ttll1 (tubulin tyrosine ligase-like 1): Ttll1<Gt(OST372941)Lex>/Ttll1<Gt(OST372941)Lex> PMID:20442420
- Ttll9 (tubulin tyrosine ligase-like family, member 9): Ttll9<tm1Seto>/Ttll9<tm1Seto> PMID:27257088
- Zpbp (zona pellucida binding protein): Zpbp<tm1Zuk>/Zpbp<tm1Zuk> PMID:17664285

Identifier: MP:0008893
Synonyms: detached sperm flagella; detached sperm tail
Parent terms: is a abnormal sperm flagellum morphology
